sensory organ precursor cell fate determination (GO:0016360)
Drosophila melanogaster, FlyEnrichr library GO Biological Process GeneRIF

Set type: genes linked to the term through PubMed papers that mention both

Genes (10):
numb, wech, AP-2alpha, klu, N, stg, Rbfox1, Su(H), egg, spdo
